Toxic epidermal necrolysis
Homo sapiens, Enrichr library Rare Diseases AutoRIF Gene Lists

Set type: genes associated with a disease
Resource: https://amp.pharm.mssm.edu/geneshot/

Genes (104):
- ABCB1 (ATP binding cassette subfamily B member 1)
- ABO (ABO, alpha 1-3-N-acetylgalactosaminyltransferase and alpha 1-3-galactosyltransferase)
- ACE (angiotensin I converting enzyme)
- AFP (alpha fetoprotein)
- AGA (aspartylglucosaminidase)
- AMT (aminomethyltransferase)
- ANG (angiogenin)
- APC (APC regulator of Wnt signaling pathway)
- AVIL (advillin)
- BAD (BCL2 associated agonist of cell death)
- BCR (BCR activator of RhoGEF and GTPase)
- BRAF (B-Raf proto-oncogene, serine/threonine kinase)
- C3 (complement C3)
- C5 (complement C5)
- CARS1 (cysteinyl-tRNA synthetase 1)
- CASP3 (caspase 3)
- CASP8 (caspase 8)
- CAST (calpastatin)
- CCL17 (C-C motif chemokine ligand 17)
- CCL27 (C-C motif chemokine ligand 27)
- CCR4 (C-C motif chemokine receptor 4)
- CD14 (CD14 molecule)
- CD1A (CD1a molecule)
- CD34 (CD34 molecule)
- CD4 (CD4 molecule)
- CD40 (CD40 molecule)
- CD68 (CD68 molecule)
- CD69 (CD69 molecule)
- CD80 (CD80 molecule)
- CD86 (CD86 molecule)
- CFP (complement factor properdin)
- CHIA (chitinase acidic)
- CRP (C-reactive protein)
- CYP2B6 (cytochrome P450 family 2 subfamily B member 6)
- CYP2C19 (cytochrome P450 family 2 subfamily C member 19)
- CYP2C9 (cytochrome P450 family 2 subfamily C member 9)
- CYP2D6 (cytochrome P450 family 2 subfamily D member 6 (gene/pseudogene))
- CYP3A4 (cytochrome P450 family 3 subfamily A member 4)
- CYP3A5 (cytochrome P450 family 3 subfamily A member 5)
- DAO (D-amino acid oxidase)
- DLST (dihydrolipoamide S-succinyltransferase)
- DMPK (DM1 protein kinase)
- EGF (epidermal growth factor)
- EGFR (epidermal growth factor receptor)
- EPHX1 (epoxide hydrolase 1)
- FAS (Fas cell surface death receptor)
- FASLG (Fas ligand)
- FOXP3 (forkhead box P3)
- G6PD (glucose-6-phosphate dehydrogenase)
- GAN (gigaxonin)
- GNLY (granulysin)
- GZMB (granzyme B)
- HIRA (histone cell cycle regulator)
- HLA-A (major histocompatibility complex, class I, A)
- HLA-B (major histocompatibility complex, class I, B)
- HLA-C (major histocompatibility complex, class I, C)
- HLA-DQB1 (major histocompatibility complex, class II, DQ beta 1)
- HLA-DRB1 (major histocompatibility complex, class II, DR beta 1)
- HMGB1 (high mobility group box 1)
- HP (haptoglobin)
- IKZF1 (IKAROS family zinc finger 1)
- IL10 (interleukin 10)
- IL13 (interleukin 13)
- IL15 (interleukin 15)
- IL4R (interleukin 4 receptor)
- ITCH (itchy E3 ubiquitin protein ligase)
- IVD (isovaleryl-CoA dehydrogenase)
- KIT (KIT proto-oncogene, receptor tyrosine kinase)
- KRT5 (keratin 5)
- LARS1 (leucyl-tRNA synthetase 1)
- LAT (linker for activation of T cells)
- LEPR (leptin receptor)
- LTA (lymphotoxin alpha)
- MAL (mal, T cell differentiation protein (MAL blood group))
- MARS1 (methionyl-tRNA synthetase 1)
- MIP (major intrinsic protein of lens fiber)
- MMP9 (matrix metallopeptidase 9)
- MUC5AC (mucin 5AC, oligomeric mucus/gel-forming)
- NAT2 (N-acetyltransferase 2)
- NAV1 (neuron navigator 1)
- NFKBIZ (NFKB inhibitor zeta)
- NMS (neuromedin S)
- PDCD1 (programmed cell death 1)
- PIP (prolactin induced protein)
- PNP (purine nucleoside phosphorylase)
- POLE (DNA polymerase epsilon, catalytic subunit)
- POMC (proopiomelanocortin)
- PSORS1C1 (psoriasis susceptibility 1 candidate 1)
- PTGER3 (prostaglandin E receptor 3)
- PTGS2 (prostaglandin-endoperoxide synthase 2)
- REN (renin)
- RIPK3 (receptor interacting serine/threonine kinase 3)
- SCN1A (sodium voltage-gated channel alpha subunit 1)
- SMPD1 (sphingomyelin phosphodiesterase 1)
- SMS (spermine synthase)
- SRI (sorcin)
- STAR (steroidogenic acute regulatory protein)
- TGFB1 (transforming growth factor beta 1)
- TLE5 (TLE family member 5, transcriptional modulator)
- TLR3 (toll like receptor 3)
- TNF (tumor necrosis factor)
- TNFSF10 (TNF superfamily member 10)
- TRAF3IP2 (TRAF3 interacting protein 2)
- VEGFA (vascular endothelial growth factor A)
